Organism: Schizosaccharomyces pombe
Source: PomBase single-locus phenotype annotations

Genes whose perturbation gives this phenotype (1):
- swi6 (heterochromatin (HP1) family chromodomain protein Swi6): swi6-115 (amino_acid_mutation, Not assayed or wild type, cell growth assay) PMID:1620099; swi6delta (deletion, cell growth assay) PMID:8200530

Phenotype: increased mating type switching
A cellular process phenotype observed in the vegetative growth phase of the life cycle in which the occurrence of mating type switching is increased.
Identifier: FYPO:0000471
Synonyms: increased mating type switching during vegetative growth
Parent terms: is a abnormal mating type switching
